brain small vessel disease
Rattus norvegicus, Alliance of Genome Resources disease annotations

A brain disease characterized by abnormalities in the small blood vessels in the brain.

Identifier: DOID:0112313
Synonyms: brain small vessel diseases; BSVD; cerebral microangiopathies; cerebral microangiopathy; cerebral small vessel disease; cerebral small vessel diseases
Parent terms: is a cerebrovascular disease
Child terms with annotated genes: autosomal recessive brain small vessel disease 2B (1); brain small vessel disease 4 (1); brain small vessel disease 5 with osteoporosis (1); brain small vessel disease 6 with leukoencephalopathy (1); CST3-related cerebral amyloid angiopathy (2); brain small vessel disease 1 (1); autosomal dominant brain small vessel disease 2A (1); brain small vessel disease 3 (1); Fabry disease (6); MELAS syndrome (4)
Evidence codes: IEA electronic annotation

Associated genes (6):
- Fga (fibrinogen alpha chain): implicated via orthology, IEA based on FGA (Hsa)
- Fgg (fibrinogen gamma chain): implicated via orthology, IEA based on FGG (Hsa)
- H19 (H19 imprinted maternally expressed transcript): marker via orthology, IEA based on H19 (Hsa)
- Nr1d1 (nuclear receptor subfamily 1, group D, member 1): implicated via orthology, IEA based on NR1D1 (Hsa)
- Selp (selectin P): marker via orthology, IEA based on SELP (Hsa)
- Thbd (thrombomodulin): marker via orthology, IEA based on THBD (Hsa)

Further genes annotated to more specific terms (18):
Ace Agt Arhgef15 Col4a1 Col4a2 Colgalt1 Cst3 Ctsa Gla Il1a Itm2b Mrm2 mt-Co3 mt-Nd1 mt-Nd5 Naga Nit1 Vdr
